Organism: Mus musculus
Source: MSigDB 2026.2.Mm, Mammalian Phenotype Ontology

Members (5):
- Erp29 (endoplasmic reticulum protein 29)
- Shc1 (src homology 2 domain-containing transforming protein C1)
- Ppif (peptidylprolyl isomerase F (cyclophilin F))
- Tmem175 (transmembrane protein 175)
- Alkbh7 (alkB homolog 7)

Set: MP_DECREASED_CELLULAR_SENSITIVITY_TO_HYDROGEN_PEROXIDE
reduced incidence of cell death following exposure to hydrogen peroxide
Exact source: MP:0008407
